Organism: Mus musculus
Source: miEAA, miRBase Seed family mature

microRNAs (1):
mmu-miR-135a-1-3p

microRNA set: AUAGGGA
